# ZNF687 (zinc finger protein 687)

Organism: Homo sapiens
Source: DoRothEA, low-confidence levels D and E
Confidence scale: A (highest, curated) to E (lowest, predicted from motifs or co-expression)

Confidence E, positive mode of regulation (480):
MOGS, TRIM26, GCC1, INTS5, ZFYVE1, UBE2I, ATXN7L3, AP2A1, VPS33B, RNF216, ZNF287, NME9, GLG1, TMEM126A, TPR, GPANK1, GOLGB1, SLC35B2, MICOS10, NATD1, TMUB2, MIF4GD, SAP130, RANBP3, MED24,
KMT2D, ARHGAP1, EHMT1, BMF, ASB8, CCDC71, SEC16A, RAB11FIP5, POLR2A, RHOF, BRD1, ABHD4, DVL2, AKAP8, ZFP41, SUPT5H, AAMP, PIP4P1, ZSCAN29, MROH1, PINK1, ZXDC, SETD1B, ZNF646, MED29,
BCKDHA, RETREG2, COX18, DDX24, ZNF865, DHX30, MTMR14, HSP90AA1, AHDC1, UBXN1, PELI3, BTBD9, FKBP3, TPRG1L, VPS11, PYGO2, ATG9A, SRSF3, EFTUD2, MOCS3, NAA40, GIGYF1, SIN3A, IGFALS, KCTD11,
ZBED10P, NUMA1, ARID1A, CKS2, MED25, HNRNPUL2, ZNF747, LSM14B, PPP6R1, ZBTB39, ERGIC2, HECTD3, CHD4, ARHGEF11, UBN1, REM2, WDTC1, RNF26, MMS19, LASP1NB, SETD1A, MPHOSPH6, TARS2, DEDD2, ZNFX1,
DBR1, SNX17, TMEM115, MASP2, ARFGAP2, SSRP1, CES2, IP6K1, CCDC85C, ZNF821, KBTBD4, CLPTM1, PPP1R26, COG1, SKOR1, TRAPPC9, UNC93B1, GET4, BAG6, TECPR2, SUPT6H, USP24, TBC1D10B, VPS39, TNRC18,
KMT2B, PRRC2B, UCK1, PSKH1, HPS1, GRINA, TMED4, MBD6, SRCAP, SUV39H1, PPP6R2, PI4KB, NPLOC4, CMC2, ZNF628, ZBTB45, PRPF8, RERE, GUCD1, RNF121, NHSL3, ZNF48, ZNF629, SZRD1, IST1,
ZMIZ1, TRIM11, CYREN, FOXJ2, AMFR, NOC2L, PHF12, KIF13B, MAML3, SPSB3, VPS52, UBR4, CCAR2, RNF123, PHF23, VPS33A, ASB1, KHSRP, C6orf47, H6PD, TBCC, AGBL5, EXOC7, RPTOR, BAHD1,
SALL2, NUP214, CCDC120, KDM4B, SNRNP200, BET1L, XAB2, RTCB, ZNF3, MED22, ZNF777, DNAJC5, CD2BP2, GEMIN4, EAPP, NCAPD2, MIEF2, FBRS, RTL10, SBK1, ARHGEF18, DHX38, LRP10, BAZ2A, ZNF16,
CREBBP, NKIRAS2, PHF7, ZNF324, PRPF6, TSPAN14, ZNF142, PTS, ZDHHC1, MAU2, DDB1, MNT, TGFBRAP1, VPS4A, MAP3K3, DYNC1H1, ZMYND8, ZNF746, CNIH1, TIGD5, SLC16A5, XPC, TMEM127, ZBTB40, FASTKD1,
PIK3IP1, CIC, ATG4D, ZNF764, SZT2, WDR81, TMEM86A, PRPF40B, SMG6, QRICH1, GDAP2, SPSB2, PATZ1, PSMD3, KLHL36, AP5B1, HSBP1, DHX8, ZBTB7B, DCAF7, HSPE1, DNAJB12, DDX28, EXOC3, B3GALT4,
SGSH, ZSCAN25, SP2, SMARCC2, KDM3B, DPF2, EP300, ZNF592, WWP2, DDA1, WIPI2, ZBED1, ZNF740, ZNF689, AK6, USP19, RAB1B, LRRC47, WASF2, SSH3, RAI1, MKRN1, HSPD1, STRIP1, KTI12,
GP1BA, KATNIP, H1-7, CASP2, DVL3, PIAS3, TSSK4, NBPF12, PCIF1, ZNF512B, SMCR8, ZER1, KEAP1, ZNF574, NCOR2, AMBRA1, CYCS, NUDCD3, ABHD12, MRTFA, TOM1, NFIC, STIM1, TBC1D25, N4BP1,
ANAPC2, TADA2B, TUBGCP2, GTF3C1, LRRC41, GTF2F1, STK16, PIGS, DDX54, STX16-NPEPL1, RPE, KHNYN, SEC24C, CTDP1, PRRC2A, RNF4, RAE1, FBXL18, PRCC, MCM3AP, DGCR8, HCFC1, NFRKB, ZNF335, ZBTB22,
ZNF324B, HSPA8, MDC1, DOLK, USP22, HPS6, MRPL49, MECP2, MCM7, EIF3J, INTS13, ZNF500, MADD, ZNF408, MTA3, RNF31, RIC8A, BAP1, SPEN, PLEKHM2, VPS18, DNAJA1, RPF2, ATXN1L, IL17RA,
RPUSD2, PITPNA, EDC4, KDM1A, VPS51, ANKRD52, PLEKHM1, VMAC, ABR, PEX16, TNPO2, PPIL1, AGO1, SCAMP4, BCL9, ZC3H4, PPP2R5D, ATP13A1, BRPF1, MAN2A2, GTPBP1, HTT, ZSWIM8, WDR91, ALKBH4,
TRIM62, PCNX3, ZNF319, RNF40, TFIP11, GBF1, SMARCD1, ADD1, FBXO41, TAF6, USP27X, TCF25, ZZEF1, HMCES, LDB1, NOP9, KAT7, GIT1, FURIN, IRF2BP1, MAN2B1, ZNF446, C22orf23, ZNHIT2, UNKL,
MEGF8, IFNLR1, ZNF282, PUF60, ZC3H7B, BRD3, PRR12, SEC22C, DRC5, KAT5, PHETA2, RTF1, AAR2, COQ8B, REXO1, LRCH4, ATG2A, CAPN1, THAP7, RAB43, MAN1B1, ZNF554, MAPK7, CHAF1B, CHERP,
CUL9, CSNK1D, ZNF213, DNM2, PEX11B, ZFPL1, COMMD10, MAPKBP1, BCL9L, BRF2, GPN2, CNPPD1, TRIM13, RBM15B, GTF3C2, ARHGAP35, GID8, HNRNPUL1, TRIM4, UBOX5, MGRN1, SPPL3, TAB1, MED26, PEX39,
GTF3C4, KIAA0319L, ANKRD11, TIRAP, PLXNB1, ELAC2, NONO, SRSF9, ZDHHC24, SLC9A8, GPR107, GPATCH3, RAVER1, SCAF1, ZC3H10, CDC42BPB, TSSK6, ZNF384, DNPEP, TAF6L, SLC44A2, EPRS1, FXR2, APH1A, ZNF362,
DGCR2, PPP5C, CHD8, FZR1, PGAP3
